Organism: Schizosaccharomyces pombe
Source: Gene Ontology annotations
Aspect: biological process
Evidence codes: IBA biological aspect of ancestor; IEA electronic annotation; IMP mutant phenotype

Genes annotated directly (1):
- xan1: involved in, IMP PMID:15948966; IBA; IEA

GO term: xanthine catabolic process
The chemical reactions and pathways resulting in the breakdown of xanthine, 2,6-dihydroxypurine, a purine formed in the metabolic breakdown of guanine but not present in nucleic acids.
Identifier: GO:0009115
Synonyms: xanthine breakdown; xanthine catabolism; xanthine degradation
Parent terms: is a purine nucleobase catabolic process; is a xanthine metabolic process
